Organism: Rattus norvegicus
Source: Rat Genome Database Pathway Ontology annotations
Evidence codes: IDA direct assay; IMP mutant phenotype; ISO sequence orthology

Genes annotated directly (26):
- Foxo4 (forkhead box O4): ISO PMID:16322555; ISO PMID:18061509
- Fkbp1a (FKBP prolyl isomerase 1A): ISO from PID; ISO PMID:12809600
- Smad4 (SMAD family member 4): IDA PMID:16959941; ISO from PID; ISO PMID:12809600
- Zfyve9 (zinc finger FYVE-type containing 9): ISO from PID; ISO PMID:12809600
- Creb1 (cAMP responsive element binding protein 1): IMP PMID:16891311
- Tgfbr2 (transforming growth factor, beta receptor 2): IMP PMID:18684975; ISO from PID; ISO PMID:14729511; 1 more
- Runx3 (RUNX family transcription factor 3): ISO PMID:16322555; ISO PMID:18061509
- Dcn (decorin): ISO PMID:12809600
- Smurf1 (SMAD specific E3 ubiquitin protein ligase 1): ISO from PID; ISO PMID:12809600
- Foxo1 (forkhead box O1): ISO PMID:16322555; ISO PMID:18061509
- Smad7 (SMAD family member 7): ISO from PID; ISO PMID:12809600
- Smad2 (SMAD family member 2): IDA PMID:16959941; IMP PMID:18684975; ISO from PID; 1 more
- Foxh1 (forkhead box H1): ISO PMID:16322555; ISO PMID:18061509
- Crebbp (CREB binding lysine acetyltransferase): ISO PMID:16322555; ISO PMID:18061509
- Runx2 (RUNX family transcription factor 2): ISO PMID:16322555; ISO PMID:18061509
- Tgfb3 (transforming growth factor, beta 3): ISO from PID; ISO PMID:12809600
- Tgfb1 (transforming growth factor, beta 1): ISO from PID; ISO PMID:15109563
- Smurf2 (SMAD specific E3 ubiquitin protein ligase 2): ISO from PID; ISO PMID:12809600
- Tgfbr3 (transforming growth factor beta receptor 3): ISO from PID; ISO PMID:12809600
- A2m (alpha-2-macroglobulin): IMP PMID:12809600
- Atf3 (activating transcription factor 3): ISO PMID:16322555; ISO PMID:18061509
- Foxo3 (forkhead box O3): ISO PMID:16322555; ISO PMID:18061509
- Tgfb2 (transforming growth factor, beta 2): ISO from PID; ISO PMID:15109563
- Runx1 (RUNX family transcription factor 1): IMP PMID:16322555; IMP PMID:18061509
- Smad3 (SMAD family member 3): IDA PMID:12702545; IMP PMID:16891311; ISO from PID; 1 more
- Tgfbr1 (transforming growth factor, beta receptor 1): IMP PMID:18684975; ISO PMID:12809600

Genes annotated directly: ISO from PID (40):
- Arrb2 (arrestin, beta 2)
- Axin1 (axin 1)
- Bambi (BMP and activin membrane-bound inhibitor)
- Camk2a (calcium/calmodulin-dependent protein kinase II alpha)
- Cav1 (caveolin 1)
- Ccn2 (cellular communication network factor 2)
- Ctnnb1 (catenin beta 1)
- Dact2 (dishevelled-binding antagonist of beta-catenin 2)
- Daxx (death-domain associated protein)
- Dynlrb1 (dynein light chain roadblock-type 1)
- Eif2a (eukaryotic translation initiation factor 2A)
- Grb2 (growth factor receptor bound protein 2)
- Itch (itchy E3 ubiquitin protein ligase)
- Map3k7 (mitogen activated protein kinase kinase kinase 7)
- Nedd4l (NEDD4 like E3 ubiquitin protein ligase)
- Ocln (occludin)
- Pard6a (par-6 family cell polarity regulator alpha)
- Pdpk1 (3-phosphoinositide dependent protein kinase-1)
- Pml (PML nuclear body scaffold)
- Ppp1ca (protein phosphatase 1 catalytic subunit alpha)
- Ppp1r15a (protein phosphatase 1, regulatory subunit 15A)
- Ppp2ca (protein phosphatase 2 catalytic subunit alpha)
- Ppp2cb (protein phosphatase 2 catalytic subunit beta)
- Ppp2r2a (protein phosphatase 2, regulatory subunit B, alpha)
- Rhoa (ras homolog family member A)
- Rnf111 (ring finger protein 111)
- Rps6kb1 (ribosomal protein S6 kinase B1)
- Shc1 (SHC adaptor protein 1)
- Skil (SKI-like proto-oncogene)
- Sos1 (SOS Ras/Rac guanine nucleotide exchange factor 1)
- Sptbn1 (spectrin, beta, non-erythrocytic 1)
- Strap (serine/threonine kinase receptor associated protein)
- Tab1 (TGF-beta activated kinase 1/MAP3K7 binding protein 1)
- Tab2 (TGF-beta activated kinase 1/MAP3K7 binding protein 2)
- Tgfbrap1 (transforming growth factor, beta receptor associated protein 1)
- Wwp1 (WW domain containing E3 ubiquitin protein ligase 1)
- Xiap (X-linked inhibitor of apoptosis)
- Yap1 (Yes1 associated transcriptional regulator)
- Ywhae (tyrosine 3-monooxygenase/tryptophan 5-monooxygenase activation protein, epsilon)
- Zfyve16 (zinc finger FYVE-type containing 16)

Pathway: transforming growth factor-beta Smad dependent signaling pathway
Transforming growth factor-beta (TGF-beta) signaling is one of the best characterized modules of the Tgf-b superfamily pathways. Binding to the type II receptor leads to activation of the type I receptor and subsequent activation of the Smad pathway. Nuclear translocation of Smad(s) and interaction with transcription factors leads to activation or repression of many genes.
Identifier: PW:0000490
Parent terms: is a transforming growth factor-beta signaling pathway; is a signaling pathway pertinent to development
Child terms with annotated genes: altered transforming growth factor-beta Smad dependent signaling pathway (7)
